Gene group: ATP binding cassette subfamily B (ABCB)
Species: Homo sapiens
Database: HGNC gene groups
Description: References: PMID:8894702.
Identifier: HGNC group 806
Parent terms: subgroup of ATP binding cassette transporters (ABC)

Members (11):
- ABCB1 (ATP binding cassette subfamily B member 1)
- ABCB10 (ATP binding cassette subfamily B member 10)
- ABCB11 (ATP binding cassette subfamily B member 11)
- ABCB4 (ATP binding cassette subfamily B member 4)
- ABCB5 (ATP binding cassette subfamily B member 5)
- ABCB6 (ATP binding cassette subfamily B member 6 (LAN blood group))
- ABCB7 (ATP binding cassette subfamily B member 7)
- ABCB8 (ATP binding cassette subfamily B member 8)
- ABCB9 (ATP binding cassette subfamily B member 9)
- TAP1 (transporter 1, ATP binding cassette subfamily B member)
- TAP2 (transporter 2, ATP binding cassette subfamily B member)
